# SPIC (Spi-C transcription factor)

Organism: Homo sapiens
Source: ChEA3, ARCHS4 co-expression library
Content: the 300 genes whose expression follows the factor's most closely across public RNA-seq samples

Co-expressed genes (300):
OR7E128P, OR7E159P, BRI3BPP1, RPL23AP11, PNPLA7, FNDC3CP, OR7E122P, CCP110, NUP205, NLRP7, PYDC1, FGF4, ARAF, ALPG, SUSD1, NLRP2, DNMT3L, KHDC1L, GRAPL, LRCH1, TBXAS1, SLC35G3, ZNF729, CD5L, PRKCD,
CETP, VENTXP7, SLC7A6OS, MAP3K3, GFRA2, CHEK2P2, KRT8P41, FAM151A, LRP2BP, KLRG2, FOLR2, SMG1P2, TRAP1, TRIM75, BECN2, PRAMEF18, USE1, SLC9A9, PRAMEF17, MAP2K3, AIF1, ANKRD35, TRIM60, TMEM79, PRAMEF26,
ORAI2, FOXR1, PRAMEF19, CABLES1, BRDT, A4GALT, COPZ2, OR2AM1P, NDUFB4P11, ZNF296, KLHDC1, CASP1P2, MSH5, LILRB5, TEKT2, RAB15, PRAMEF6, ZNF676, OXT, PRSS41, CYB5D1, PDCL3, GAGE12E, DNAJC15, HSPB3,
PRAMEF20, DEFB122, ATG3, ZFP42, TRAPPC6B, PRDX1, NOTCH4, OR4A48P, MYBL2, LPAR1, RAD51, TRAV1-1, NDUFAB1, IGHV3-30-2, MYBPH, FXYD4, PRR13, KIAA1143, PQBP1, OR11H5P, UBTFL1, CASP10, TUBB4B, ASRGL1, PRAMEF5,
DAND5, MRS2, PRAMEF34P, MAP3K7CL, TPRX2, RBM22, PPP1R10, RTP3, WFDC3, OR7E117P, USP28, CA5BP1, LATS2, IGHVIII-67-3, OR4H12P, ABCD2, ETV5, TIMD4, NGLY1, ATP6V0A4, MS4A15, ATG9B, OR4K12P, ATAD3B, PDE7B,
PRDM14, BRWD3, FAM25EP, UTF1, TAX1BP3, PCED1CP, TEAD4, ARFGAP2, FRG2MP, DPPA3, BEST1, STAB2, PRELID3BP11, PIGG, ABHD5, ZNF723, KLF17, FAM27E4, NANOGP8, NANOG, TET1, REST, RPL26P35, NPAP1, POLR2J2,
FCGR3A, NUS1P4, BNIP3P2, MS4A4E, ATP1B3, SMG1P5, RPL35P4, DPYD, TIGD7, HMG20A, ZGRF1, SOX15, SETD9, KTI12, ESCO2, TRIM74, ZNF728, EIF3D, EPPIN, APELA, TRIM61, MTIF2, YPEL2, KCNJ6, DPPA2,
MPV17, TMEM179B, PABPC1P11, CD55, OR4A19P, DPPA5, PHKA1, LNPEP, RPL13AP20, KRT72, IGHV3-52, DPRX, SLAMF9, PRAMEF36P, SLC23A2, GAGE12H, COX7A2P1, TUBB4A, UPP1, SEMA4A, AGL, MBD3L5, DCPH1, NANOGP1, KHDC3L,
PRAMEF35P, CLEC6A, CD83, PRAMEF27, USP36, GINS3, PRAMEF22, GRAP, HAVCR1, CEBPZ, OFD1, CR1L, F11R, ZYG11A, FAM149B1, ANKUB1, LYSMD4, OR5L1, TFCP2L1, IMMP1LP2, EGLN3, MPST, JMJD1C, TMEM201, DPPA3P2,
DNAJB6, MCOLN1, ATP6V1B1, ZNF534, FCGRT, CGAS, CCDC200, PRMT2, CENPK, ZSCAN4, ATF5, BCAS2P1, STX5, EGR4, TRIML1, HMOX1, TIPE2, TMPRSS13, SPIB, COX14, NFKBIA, TENT5B, ZNF618, FUCA2, FOXL2NB,
ADAM5, NOL10, CLDN19, NANOGNB, PRAMEF33, SSX4, SSX4B, RPL23AP8, SHPK, LASP1NB, NOP16, LMO7DN, RPUSD2, TPST2, DPF1, GNPATP, ARGFX, CRIPTOP4, CCNI2, ADI1, ARHGAP10, PPP5C, DUXB, DOCK6, MS4A6A,
ACO2, CACYBPP1, KHDC1P1, BAK1, GAGE13, PSMC1P12, PYGB, AFG3L1P, TEX11, KRT73, MTO1, AKIRIN2, MTCYBP24, MAGEB1, KRT18P63, OR5W2, PKD2L1, AK4, FABP5, CDHR1, SUSD2, NUDT4, ZBTB24, TIMM23, EPHX2
